cerebral cortex neuron differentiation
Homo sapiens, Gene Ontology annotations

The process in which a relatively unspecialized cell acquires specialized features of a neuron residing in the cerebral cortex.

Identifier: GO:0021895
Parent terms: is a forebrain neuron differentiation
Child terms with annotated genes: cerebral cortex GABAergic interneuron differentiation (4)
Aspect: biological process
Evidence codes: IEA electronic annotation; IMP mutant phenotype; ISS sequence or structural similarity

Genes annotated directly (4):
- BLOC1S2 (biogenesis of lysosomal organelles complex 1 subunit 2): involved in, IEA
- EOMES (eomesodermin): involved in, IEA
- OPHN1 (oligophrenin 1): involved in, IMP PMID:27160703
- PAFAH1B1 (platelet activating factor acetylhydrolase 1b regulatory subunit 1): involved in, IEA

Genes annotated directly: involved in, ISS; IEA (4):
C21orf91, CHD5, SIN3A, TOX

Further genes annotated to more specific terms (4):
ASCL1, DRD1, DRD2, LHX6
